Gene list: intersegmental vein
Species: Danio rerio
Database: FishEnrichr library Phenotype GeneRIF
Set type: genes linked to the term through PubMed papers that mention both

Genes (9):
192346, cdh5, dll4, ftr82, ldb2a, prdx1, svep1, tmem230a, vegfaa
